Organism: Homo sapiens
Source: Harmonizome dataset GeneRIF Biological Term Annotations
Set type: biological term
Association: gene-biological term associations from literature-supported statements describing functions of genes
Measurement: association by literature curation

Genes (77):
RAB9A, CRYAB, APP, COMMD1, A2M, SURF1, TFF1, CCS, TP53, CAND1, FLOT2, MAPT, STEAP2, HEPH, LOXL1, GLRX, ATM, RAB7A, B2M, PRNP, DCTN4, TAC3, FKBP4, AIFM1, HAMP,
ZMPSTE24, MT3, ATP7A, FGF1, AP1S1, SLC31A1, RARB, HTN3, COX17, CRYAA, LRP1, FLOT1, CLCN4, COX19, APOE, MFN2, ATOX1, MT2A, ATP7B, NFE2L2, SLC31A2, RAB5A, SNCA, NRF1, CP,
AHCY, BACE1, PARK7, HIF1A, SYT1, ALB, SLC11A2, COX17P1, VEGFA, CSTB, TF, SCO1, HOXA10, MT-CO2, BAX, GOLM1, CXCL8, SOD1, NPC1, CLU, SEPTIN7, HTT, SOD3, XIAP, SCO2,
SP1, CUTC

Set: copper
